# G protein-coupled receptor activity involved in regulation of postsynaptic membrane potential

Organism: Gallus gallus
Source: Gene Ontology annotations
Aspect: molecular function
Evidence codes: IBA biological aspect of ancestor; IEA electronic annotation

A G protein-coupled receptor activity occurring in the postsynaptic membrane that is part of a GPCR signaling pathway that positively regulates ion channel activity in the postsynaptic membrane.

Genes annotated directly (2):
- GRM5 (glutamate receptor, metabotropic 5): enables, IBA
- GRM1 (glutamate metabotropic receptor 1): enables, IBA; IEA

Identifier: GO:0099530
Synonyms: G-protein coupled receptor activity involved in regulation of postsynaptic membrane potential
Parent terms: is a G protein-coupled receptor activity
